Organism: Homo sapiens
Source: Harmonizome dataset HMDB Metabolites of Enzymes
Set type: metabolite
Association: protein-metabolite associations by manual literature curation
Measurement: association by literature curation

Genes (80):
ACAP1, ASAP1, ATP10A, ATP10B, ATP10D, ATP11A, ATP11B, ATP11C, ATP8A1, ATP8A2, ATP8B1, ATP8B2, ATP8B3, ATP8B4, ATP9A, CAVIN2, INPP5D, INPPL1, PIGA, PIGB, PIGC, PIGF, PIGG, PIGH, PIGL,
PIGM, PIGN, PIGO, PIGQ, PIGS, PIGT, PIGU, PIGV, PIGW, PIGX, PIGY, PIGZ, PIK3C3, PIK3CA, PIK3CB, PIK3CD, PIK3CG, PIP4P1, PIP4P2, PISD, PITPNA, PITPNB, PITPNC1, PITPNM1, PITPNM2,
PITPNM3, PLA1A, PLCB1, PLCB2, PLCB3, PLCB4, PLCD1, PLCD3, PLCD4, PLCE1, PLCG1, PLCG2, PLCH1, PLCH2, PLCXD1, PLCXD2, PLCXD3, PLCZ1, PLEKHA8, PLSCR1, PLSCR2, PLSCR3, PLSCR4, PLSCR5, PLTP,
PREX1, PTDSS1, PTDSS2, PTEN, TPTE2

Gene list: PIP2(16:0/18:0)
Link: http://www.hmdb.ca/metabolites/HMDB10035
